Disease: arrhythmogenic right ventricular dysplasia 13
Species: Homo sapiens
Database: Alliance of Genome Resources disease annotations
Description: An arrhythmogenic right ventricular dysplasia that has material basis in heterozygous mutation in the CTNNA3 gene on chromosome 10q21.
Identifier: DOID:0110084
Synonyms: arrhythmogenic right ventricular cardiomyopathy 13; ARVC13; ARVD13; familial arrhythmogenic right ventricular dysplasia 13
Parent terms: is a arrhythmogenic right ventricular cardiomyopathy; is a autosomal dominant disease
Evidence codes: IAGP association of genotype and phenotype

Associated genes (1):
- CTNNA3 (catenin alpha 3): implicated, IAGP
